# neuroligin

Organism: Homo sapiens
Source: Harmonizome dataset GeneRIF Biological Term Annotations
Set type: biological term
Association: gene-biological term associations from literature-supported statements describing functions of genes
Measurement: association by literature curation

Interacting selectively and non-covalently with neurexins, synaptic cell surface proteins related to latrotoxin receptor, laminin and agrin. Neurexins act as cell recognition molecules at nerve terminals. (Gene Ontology, GO_0042043)

Genes (8):
- EIF1AY (eukaryotic translation initiation factor 1A Y-linked)
- NLGN1 (neuroligin 1)
- NLGN3 (neuroligin 3)
- NLGN4X (neuroligin 4 X-linked)
- NLGN4Y (neuroligin 4 Y-linked)
- NRXN1 (neurexin 1)
- SNTG2 (syntrophin gamma 2)
- TBL1Y (transducin beta like 1 Y-linked)
